ICMT
Homo sapiens, Harmonizome dataset Pathway Commons Protein-Protein Interactions

isoprenylcysteine carboxyl methyltransferase. This gene encodes the third of three enzymes that posttranslationally modify isoprenylated C-terminal cysteine residues in certain proteins and target those proteins to the cell membrane. This enzyme localizes to the endoplasmic reticulum. Alternative splicing may result in other transcript variants, but the biological validity of those transcripts has not been determined. [provided by RefSeq, Jul 2008] (NCBI Entrez Gene Database, 23463)

Link: http://www.ncbi.nlm.nih.gov/gene/23463
Set type: interacting protein
Association: protein-protein associations from low-throughput or high-throughput protein-protein interaction data
Measurement: association by data aggregation

Genes (7):
ELAVL1 HRAS NRF1 RAC1 RAC2 RHOA UBC
